alanine transport
Macaca mulatta, Gene Ontology annotations

The directed movement of alanine, 2-aminopropanoic acid, into, out of or within a cell, or between cells, by means of some agent such as a transporter or pore.

Identifier: GO:0032328
Parent terms: is a neutral amino acid transport; is a carboxylic acid transport; is a nitrogen compound transport
Child terms with annotated genes: L-alanine transport (11); D-alanine transmembrane transport (1)
Aspect: biological process
Evidence codes: IBA biological aspect of ancestor; IEA electronic annotation

Genes annotated directly (1):
- SLC6A17 (solute carrier family 6 member 17): involved in, IBA

Genes annotated directly: involved in, IEA (4):
SLC36A1, SLC6A14, SLC6A6, SLC7A5

Further genes annotated to more specific terms (11):
SLC38A3 SLC1A4 SLC36A2 SLC38A5 SLC3A2 SLC36A3 SLC7A8 SLC38A4 SFXN1 SLC36A4 SLC7A10
